Transcription factor: ZNF717 (zinc finger protein 717)
Species: Homo sapiens
Database: ChEA3 tissue library, upper GI
Content: genes co-expressed with the factor in samples of this tissue

Co-expressed genes (300):
SEL1L2 AC016909.2 AC005722.4 MAPK6P2 RP5-1065J22.2 GOT1L1 RPL7P53 VN2R3P FCF1P6 RP11-1281K21.10 RPL7AP26 FOXL2 NPM1P13 TEKT4P2 BTF3P8 RP11-486G15.1 KRTAP5-11 RPS15AP3 PLSCR2 SRRM3 KLF2P4 RP11-229P13.27 UQCC5 VN1R80P RPSAP28
ZNF701 STPG2 FAR2 SPATS1 RPL7AP65 AGPAT3 RP11-80I15.1 DNAAF9 PRTG F13B WBP11P1 SLC35B4 TREX1 PIK3R6 PPT2 NPM1P6 LPXN SHISA6 TSPAN33 DAPP1 RP11-436H11.1 PHF6 ZNF256 TMEM117 CCDC9
NPR2 CEP68 SPIDR GRID2 RP11-327P2.7 RPL12P19 BBOX1 MATN1 DOK6 RPL30P11 RP1-228P16.7 USP51 VANGL2 RP11-341N2.5 RPL23AP53 RP3-393P12.1 RPS20P33 FOXB2 MRPS2 COL6A5 PTPRH STKLD1 ICAM3 PLAAT2 DCAF6
ZSWIM5P2 MS4A5 SLC4A1APP2 RP11-467J12.3 SLC24A3 PAIP1P1 PCP2 RP11-326C3.16 RPL3P5 TNIK PPIAP6 TMT1A HTR1E ZSCAN10 GAPDHP44 NMNAT2 GGN MARCHF11 MYOCD CYTL1 UPK1A RAC1P4 RP11-578F21.1 MTCYBP3 HORMAD1
AC010150.1 OR10AA1P ZNF148 BARX2 GGA2 RP11-158M2.6 RSPO4 IL1R1 HIBCH IL7 GAS2 RP11-8J23.1 ZNF749 NIPA2 NUDT14 ABCA10 SIRT6 ZNF605 AC004938.5 PKHD1 AK5 QPCT LGI1 COL13A1 RP11-452D2.2
SRFBP1 TUBE1 TRPA1 OTOG TMED4 RPL13P6 CTD-2063L20.1 SLC37A3 PIP5KL1 ZNF81 RRP8 MMGT1 STK38 NRP1 MMUT SEMA3E MPHOSPH9 RBPMS RP11-381O7.3 MSL2 MYCL CFAP97D1 SETMAR CACNA1B CFAP97
NEK1 DCST1 KLHL14 AP000281.1 PEX12 COL4A5 FAM151A CATSPERE AJAP1 RSPH3 EIF5AP2 SLC39A12 COPS7B SGCA PLA2G4A MPZL1 SYCP2L ANKRD23 KCNJ5 KLHL9 ZNF34 ZNF345 NOL10 ANKRD53 RPF1
SLC7A10 MINAR1 CTD-2554C21.2 B4GALT6 KBTBD8 VEGFC OGG1 EIF4ENIF1 TAMALIN SDC2 AC145141.1 C1RL GFOD3P ZFAND2B RP11-795F19.5 RPL5P23 SEMA6D SAXO2 FLRT1 MORF4L1 UBOX5 ZNF512 SLC45A1 FUNDC2 AC009237.8
BHMT2 CYP3A43 RP1-190J20.2 CTD-3092A11.1 ZNF780B ZNF589 TRIL MYADM BRINP3 SNRPG CHRNB2 GLUD1P3 LIMCH1 MCFD2 DUSP22 RP11-120J4.1 CTD-2623N2.3 RPL5P6 OR7E37P FRMPD4 RP11-851M3.1 NT5DC4 KLHDC4 CH17-164J11.1 FYN
ZNF337 MECP2 HSD17B2 EED MRPL49P1 SPARCL1 RP11-503N18.5 VPS52 GNAI1 INKA2 ZNF654 SEC16B GSTM4 PDGFD PRDM10 KCTD14 MACROH2A1 RP11-347C18.1 RP3-401D24.1 DCP1A GLYATL2 FAM174C FBXL15 TBC1D27P FBXO38
ZWILCH PRKD2 LRRC37A17P RP11-134G8.6 PACRGL PTCH1 GPHRB ZNF266 SMURF2P1 SUGT1 BCO2 DUSP12 NLE1 ADCY8 SCN4B CTC-398G3.2 SRBD1 PLAAT3 ACVR1C RAB3GAP1 ALOX5 MDN1 KCNC4 SLFN12 RPA3
IPO8 COL21A1 ZCCHC9 TLR2 AFF3 ZNF501 RP5-1099D15.1 ZNF518B C16orf82 ZNF175 C18orf54 TPO MPP3 ACAA1 RPL23AP66 IGHVII-28-2 PNKP SPON1 ZNF608 CDC14A TIGIT ZNF785 EDNRB RP11-496H1.1 ARSJ
